Organism: Rattus norvegicus
Source: Rat Genome Database disease ontology annotations
Evidence codes: ISO sequence orthology

Genes annotated directly (1):
- Scaper (S-phase cyclin A-associated protein in the ER): ISO from OMIM; ISO from ClinVar PMID:25741868

Disease: INTELLECTUAL DEVELOPMENTAL DISORDER AND RETINITIS PIGMENTOSA
A disease characterized by mild to moderate intellectual disability and typical features of RP.
Identifier: DOID:9001917
Synonyms: IDDRP; SCAPER-RELATED CONDITION; SCAPER-RELATED DISORDERS
Parent terms: is a retinitis pigmentosa; is a intellectual disability; is a syndrome
